Organism: Nakaseomyces glabratus CBS 138
Source: Candida Genome Database phenotype annotations

Genes whose perturbation gives this phenotype (5):
- HLP: null, haploid, classical genetics, increased cellular levels of iron PMID:24987864
- PDC2 (Pdc2p): null, haploid, classical genetics, mutant shows misregulated growth under thiamine starvation PMID:37285346
- SSR1: null, haploid, classical genetics, increased cellular levels of iron PMID:24987864
- THI3 (branched-chain-2-oxoacid decarboxylase THI3): null, haploid, classical genetics, mutant shows misregulated growth under thiamine starvation PMID:37285346
- YFH1 (ferroxidase): null, haploid, classical genetics, unable to use sulfate or sulfite as a sulfur source PMID:24987864

Phenotype: nutrient utilization: abnormal
The ability to utilize specified substances as nutrients.
